Organism: Mus musculus
Source: miEAA, NPInter mature

microRNAs (10):
- mmu-miR-101a-3p
- mmu-miR-101b-3p
- mmu-miR-1191a
- mmu-miR-144-3p
- mmu-miR-145a-3p
- mmu-miR-296-3p
- mmu-miR-302a-3p
- mmu-miR-483-3p
- mmu-miR-674-3p
- mmu-miR-719

microRNA set: Sox11
